NCI-H522
Homo sapiens, Harmonizome dataset Klijn et al., Nat. Biotechnol., 2015 Cell Line Gene Mutation Profiles

Set type: cell line
Association: gene-cell line associations by mutation of gene in cell line
Measurement: single nucleotide polymorphism by microarray

Genes (102):
- CCDC117 (coiled-coil domain containing 117)
- ACTN1 (actinin alpha 1)
- MTOR (mechanistic target of rapamycin kinase)
- AMD1 (adenosylmethionine decarboxylase 1)
- POGLUT2 (protein O-glucosyltransferase 2)
- TRIP11 (thyroid hormone receptor interactor 11)
- KIF18B (kinesin family member 18B)
- POLR1B (RNA polymerase I subunit B)
- CIT (citron rho-interacting serine/threonine kinase)
- NPM3 (nucleophosmin/nucleoplasmin 3)
- WTIP (WT1 interacting protein)
- HSD17B7 (hydroxysteroid 17-beta dehydrogenase 7)
- ORC1 (origin recognition complex subunit 1)
- EGFR (epidermal growth factor receptor)
- CABLES1 (Cdk5 and Abl enzyme substrate 1)
- NTN3 (netrin 3)
- PDE4D (phosphodiesterase 4D)
- DLGAP5 (DLG associated protein 5)
- GREB1L (GREB1 like retinoic acid receptor coactivator)
- ZNF543 (zinc finger protein 543)
- CELSR2 (cadherin EGF LAG seven-pass G-type receptor 2)
- ZNF438 (zinc finger protein 438)
- NEFL (neurofilament light chain)
- CEP164 (centrosomal protein 164)
- CDK7 (cyclin dependent kinase 7)
- UBAC2 (UBA domain containing 2)
- MIOS (meiosis regulator for oocyte development)
- SLC16A6 (solute carrier family 16 member 6)
- CHML (CHM like Rab escort protein)
- TMSB4Y (thymosin beta 4 Y-linked)
- CPSF1 (cleavage and polyadenylation specific factor 1)
- DOP1B (DOP1 leucine zipper like protein B)
- GOPC (golgi associated PDZ and coiled-coil motif containing)
- APCDD1 (APC down-regulated 1)
- TAF5L (TATA-box binding protein associated factor 5 like)
- PPP1R3F (protein phosphatase 1 regulatory subunit 3F)
- CASKIN2 (CASK interacting protein 2)
- ZMIZ1 (zinc finger MIZ-type containing 1)
- GAK (cyclin G associated kinase)
- FYTTD1 (forty-two-three domain containing 1)
- U2AF1 (U2 small nuclear RNA auxiliary factor 1)
- MGAT3 (beta-1,4-mannosyl-glycoprotein 4-beta-N-acetylglucosaminyltransferase)
- NAGK (N-acetylglucosamine kinase)
- TMEM63B (transmembrane protein 63B)
- ENGASE (endo-beta-N-acetylglucosaminidase)
- PPP1R13B (protein phosphatase 1 regulatory subunit 13B)
- CACNA1B (calcium voltage-gated channel subunit alpha1 B)
- PJA1 (praja ring finger ubiquitin ligase 1)
- PRMT2IP (PRMT2 interacting protein)
- KIF4B (kinesin family member 4B)
- ZFHX2 (zinc finger homeobox 2)
- HSPG2 (heparan sulfate proteoglycan 2)
- TCERG1 (transcription elongation regulator 1)
- BAZ1B (bromodomain adjacent to zinc finger domain 1B)
- TSEN54 (tRNA splicing endonuclease subunit 54)
- BOD1L2 (biorientation of chromosomes in cell division 1 like 2)
- ZIC4 (Zic family zinc finger 4)
- CSPP1 (centrosome and spindle pole associated protein 1)
- CCDC154 (coiled-coil domain containing 154)
- ARL5C (ARF like GTPase 5C)
- ATPAF2 (ATP synthase mitochondrial F1 complex assembly factor 2)
- ENAH (ENAH actin regulator)
- TDP1 (tyrosyl-DNA phosphodiesterase 1)
- RASSF2 (Ras association domain family member 2)
- GSDMD (gasdermin D)
- XPO4 (exportin 4)
- KCNN1 (potassium calcium-activated channel subfamily N member 1)
- SUPT6H (SPT6 homolog, histone chaperone and transcription elongation factor)
- TBC1D2B (TBC1 domain family member 2B)
- SIK3 (SIK family kinase 3)
- TMEM101 (transmembrane protein 101)
- CRYGS (crystallin gamma S)
- CATIP (ciliogenesis associated TTC17 interacting protein)
- TAX1BP1 (Tax1 binding protein 1)
- ZBED8 (zinc finger BED-type containing 8)
- ZNF470 (zinc finger protein 470)
- KIF26A (kinesin family member 26A)
- FAM185A (family with sequence similarity 185 member A)
- ABI2 (abl interactor 2)
- ZNF850 (zinc finger protein 850)
- GUCY2C (guanylate cyclase 2C)
- TONSL (tonsoku like, DNA repair protein)
- RELCH (RAB11 binding and LisH domain, coiled-coil and HEAT repeat containing)
- PRNP (prion protein (Kanno blood group))
- MSH2 (mutS homolog 2)
- ILF3 (interleukin enhancer binding factor 3)
- OVCA2 (OVCA2 serine hydrolase domain containing)
- BCOR (BCL6 corepressor)
- CHD2 (chromodomain helicase DNA binding protein 2)
- C2CD2 (C2 calcium dependent domain containing 2)
- SDC3 (syndecan 3)
- AQR (aquarius intron-binding spliceosomal factor)
- MCM9 (minichromosome maintenance 9 homologous recombination repair factor)
- IKZF2 (IKAROS family zinc finger 2)
- ZNF880 (zinc finger protein 880)
- EML4 (EMAP like 4)
- ATM (ATM serine/threonine kinase)
- SLC37A4 (solute carrier family 37 member 4)
- PASK (PAS domain containing serine/threonine kinase)
- STXBP4 (syntaxin binding protein 4)
- NPR1 (natriuretic peptide receptor 1)
- MTX1 (metaxin 1)
